Organism: Danio rerio
Source: FishEnrichr library GO Biological Process 2018
Set type: genes annotated to a Gene Ontology biological process

Genes (53):
abracl, alk, appb, bbs4, boc, cad, cnpy1, dact1, dact2, ddr1, ddr2a, ddr2b, ddr2l, dhrs3a, dhrs3b, dll4, dusp6, egfl6, epha2a, epha2b, ephb1, ephb3, ephb3a, ephb4a, ephb4b,
ephb6, erbb3a, erbb3b, gphb5, htra1a, id2a, igfbp1a, igfbp1b, igfbp3, il6st, intu, lfng, llgl1, llgl2, lmtk2, LOC100329589, nrp1a, nrp1b, pdgfra, pink1, qkia, ret, si:ch73-147f11, thsd7aa, unc93b1,
usp20, vegfc, zgc:109965

Gene set: ctnnd1
